GO term: adenine nucleotide transport
Species: Bos taurus
Database: Gene Ontology annotations
Description: The directed movement of adenine nucleotides, ATP, ADP, and/or AMP, into, out of or within a cell, or between cells, by means of some agent such as a transporter or pore.
Identifier: GO:0051503
Parent terms: is a purine nucleotide transport
Child terms with annotated genes: ADP transport (12); ATP transport (20); NAD transport (1); 3'-phosphoadenosine 5'-phosphosulfate transport (1); cAMP transport (1); AMP transport (1); cyclic-GMP-AMP transmembrane import across plasma membrane (6); 5'-adenylyl sulfate transmembrane transport (1)
Aspect: biological process
Evidence codes: IEA electronic annotation; ISS sequence or structural similarity

Genes annotated directly (3):
- P2RX7 (purinergic receptor P2X 7): involved in, IEA
- SLC25A24 (solute carrier family 25 member 24): involved in, ISS; IEA
- SLC25A23 (solute carrier family 25 member 23): involved in, IEA

Further genes annotated to more specific terms (29):
SLC25A42, SLC17A9, SLC25A53, SLC19A1, SLC25A41, SHOC2, CALHM2, ANKH, CALHM5, SLC25A4, ABCC5, A0A3Q1ME66, CALHM6, LOC530689, SLC46A2, LRRC8C, SLC25A6, CALHM4, SLC35B3, LOC615258, LRRC8E, CALHM3, SLC25A25, LRRC8B, GJA1,
ABCC6, CALHM1, SLC25A5, SLC25A31
